Organism: Homo sapiens
Source: UniBind robust binding sites (part 4 of 6)
Method: ChIP-seq peaks with a well-placed motif match, within 1000 bases of a transcription start site; from most of the collection's experiments

Genes with a site, most supported first, continued:
PAM16, CORO7-PAM16, CORO7, DNAJA3, HMOX2, NMRAL1, MGRN1, MIR6769A, NUDT16L1, DNAAF8, ANKS3, ROGDI, ENSG00000285952, UBN1, GLYR1, PPL, SEC14L5, ALG1, NAGPA, RBFOX1, ENSG00000260338, METTL22, ABAT, CARHSP1, CARHSP1-DT,
USP7, ATF7IP2, AC027277.2, CIITA, DEXI, AC007014.2, RMI2, LOC105371083, LITAF, SNN, TXNDC11, ENSG00000262420, SNX29, NPIPB2, ENSG00000259899, CPPED1, SHISA9, ERCC4, LINC02186, MIR365A, PARN, BFAR, PKD1P3, AC138932.2, MIR3180-1,
PDXDC1, AC138932.5, NTAN1, PKD1P6, AC126763.1, MIR3180-4, BMERB1, NDE1, RPS15A, SMG1, ENSG00000260352, TMC7, COQ7, COQ7-DT, ITPRIPL2, ENSG00000261427, SYT17, TMC5, AC130456.4, TMC5-AS1, GDE1, CCP110, VPS35L, AC002550.2, KNOP1,
IQCK, GPRC5B, ENSG00000263237, ACSM1, REXO5, ERI2, LYRM1, DCUN1D3, DNAH3, ZP2, CRYM, ABCA15P, SMG1P3, ENSG00000291073, AC005632.6, ENSG00000258186, UQCRC2, AC092119.2, ENSG00000260395, PDZD9, MOSMO, AC092119.3, SMG1P1, RRN3P3, ENSG00000291060,
COG7, LOC124903667, GGA2, UBFD1, EARS2, PLK1, CHP2, ENSG00000279756, RBBP6, TNRC6A, AC008731.1, ARHGAP17, ENSG00000260714, LINC02175, AC133552.5, NSMCE1, NSMCE1-DT, IL4R, AC106739.1, IL21R, KATNIP, GTF3C1, GSG1L, RNY1P10, CLN3,
ENSG00000261832, NUPR1, SGF29, AC020765.2, SULT1A2, PAWRP2, ATXN2L, AC145285.3, SH2B1, TUFM, AC133550.3, ATP2A1, ATP2A1-AS1, RABEP2, NFATC2IP, SPNS1, ENSG00000261067, ENSG00000291188, ENSG00000290680, ENSG00000205534, ENSG00000279583, SLC7A5P1, ENSG00000288632, MAZ, AC009133.2,
ENSG00000280607, PAGR1, ENSG00000281348, KCTD13, ENSG00000247735, TAOK2, HIRIP3, INO80E, ALDOA, AC093512.1, PPP4C, TBX6, YPEL3, YPEL3-DT, MAPK3, CORO1A, CD2BP2, ENSG00000260219, TBC1D10B, ZNF771, DCTPP1, SEPHS2, ZNF768, ENSG00000278922, ZNF747,
ZNF747-DT, ENSG00000261459, ZNF764, ZNF688, AC002310.2, ZNF785, AC093249.2, ZNF689, ENSG00000289491, ENSG00000288983, PRR14, FBRS, SRCAP, SRCAP-AS1, ENSG00000260899, TMEM265, RNF40, CFAP119, ENSG00000280211, ZNF629, MIR762HG, MIR4519, FBXL19, FBXL19-AS1, SETD1A,
AC135048.3, HSD3B7, STX4, AC135050.4, ZNF646, KAT8, AC135050.5, PYCARD, PYCARD-AS1, AC093520.1, ZNF843, AC026471.1, AC026471.3, RUSF1, RUSF1-DT, KRABD5, ZNF267, ENSG00000261727, ENSG00000260724, ENSG00000260341, AC018558.2, AC092325.1, AC106785.2, ENSG00000279666, SHCBP1,
VPS35, ORC6, HDIP1, NETO2, PHKB, ITFG1, LINC02192, SIAH1, N4BP1, ENSG00000289119, SYNAGE, CNEP1R1, HEATR3, ENSG00000259843, BRD7, AC007493.2, CYLD, CYLD-AS1, MIR3181, SOD1P2, LOC102723323, RBL2, AKTIP, ENSG00000280392, ENSG00000245694,
ENSG00000289307, LOC105371279, MMP2, AC009102.1, AMFR, HERPUD1, NLRC5, AC023825.2, CPNE2, ENSG00000260148, ARL2BP, AC009090.1, PLLP, CX3CL1, CIAPIN1, COQ9, POLR2C, DOK4, CCDC102A, ENSG00000260828, ADGRG1, ADGRG3, KATNB1, USB1, ZNF319,
SETD6, ENSG00000289004, CNOT1, ENSG00000278893, LINC02126, AC092138.1, BEAN1-AS1, TK2, AC010542.4, CKLF, CKLF-CMTM1, ENSG00000260650, AC018557.3, DYNC1LI2, DYNC1LI2-DT, CIAO2B, CES2, PHAF1, TRADD, FBXL8, MATCAP1, ELMO3, ATP6V0D1, ATP6V0D1-DT, RIPOR1,
CTCF, LOC100505942, ENKD1, C16orf86, TSNAXIP1, RANBP10, NRN1L, PSKH1, ENSG00000261884, SLC12A4, NFATC3, AC020978.6, ENSG00000279621, ESRP2, SLC7A6, SLC7A6OS, PRMT7, ENSG00000279693, SMPD3, AC099521.3, ZFP90, CDH3, CDH3-AS1, RNA5SP429, PDF,
TERF2, NOB1, WWP2, PDXDC2P-NPIPB14P, PDXDC2P, ENSG00000290709, PDPR, EXOSC6, AARS1, DDX19B, ENSG00000260537, ST3GAL2, FCSK, MTSS2, ENSG00000279123, CMTR2, LOC102723786, CALB2, ZNF23, ENSG00000247324, PHLPP2, AC009097.4, AC009127.1, ENSG00000289937, PMFBP1,
ZFHX3-AS1, LINC01572, ENSG00000260848, PSMD7, PSMD7-DT, AC009053.2, PDPR2P, RFWD3, TMPOP2, MLKL, FA2H, BCAR1, AC009054.2, CFDP1, AC009163.7, ENSG00000291051, TMEM231, GABARAPL2, ADAT1, VAT1L, WWOX, AC027279.1, MAF, AC009159.1, DYNLRB2,
CDYL2, CMC2, CENPN, ENSG00000286221, C16orf46, ENSG00000245059, PKD1L2, CMIP, MTCYBP28, MPHOSPH6, ENSG00000261029, HSBP1, CDH13-AS2, ENSG00000288849, MLYCD, OSGIN1, AC040169.4, MBTPS1, ENSG00000260018, ENSG00000260410, HSDL1, DNAAF1, TAF1C, KLHL36, USP10,
CRISPLD2, ZDHHC7, KIAA0513, ENSG00000289551, LINC02139, ENSG00000270313, GINS2, CLMB, ENSG00000268804, FENDRR, ENSG00000260944, LINC02188, C16orf95, C16orf95-DT, ZCCHC14, ZCCHC14-DT, JPH3, LOC124903750, AC010536.2, KLHDC4, AC126696.1, SLC7A5, ENSG00000260443, ZNF469, ZFPM1,
ZC3H18, ENSG00000289151, CYBA, MVD, SNAI3-AS1, PIEZO1, CDT1, GALNS, TRAPPC2L, LOC101927793, CBFA2T3, ENSG00000205018, ENSG00000261226, CDH15, SLC22A31, ZNF778, ZNF778-DT, LOC128462377, ENSG00000287351, RNU6-430P, RPL13, SPATA2L, ZNF276, TCF25, MC1R,
DEF8, DBNDD1, DRC4, PRDM7, AC133919.1, LINC02193, VPS53, TLCD3A, DBIL5P, GLOD4, MRM3, NXN, ABR, YWHAE, PITPNA, SLC43A2, RILP, PRPF8, AC130343.2, TLCD2, AC099684.3, DPH1, OVCA2, AC090617.10, MIR212,
MIR132, SRR, TSR1, MNT, METTL16, PAFAH1B1, CLUH, AC005696.1, CCDC92B, RAP1GAP2, OR1E3, TRPV3, SHPK, ENSG00000262304, EMC6, TAX1BP3, HASPIN, P2RX1, ZZEF1, CYB5D2, AC087292.1, RN7SL774P, SPNS2, ENSG00000229782, ARRB2,
MED11, ZMYND15, CXCL16, RNF167, SPAG7, MIR6864, MIR6865, CAMTA2, AC004771.3, ENSG00000262678, ZFP3, ZFP3-DT, ZNF232-AS1, ZNF594, ZNF594-DT, RABEP1, DERL2, MIS12, LOC105371509, PIMREG, TXNDC17, KIAA0753, LOC122526780, AC004706.1, MIR4520-1,
MIR4520-2, BACC1, PHF23, ELP5, CTDNEP1, CLDN7, ENSG00000262302, EIF5A, GPS2, NEURL4, ENSG00000224647, KCTD11, NLGN2, TMEM256, ENSG00000262481, CHRNB1, ZBTB4, ENSG00000181222, EIF4A1, ENSG00000264772, SNORA48, MPDU1, MPDU1-AS1, FXR2, ATP1B2,
WRAP53, TP53, EFNB3, DNAH2, RNF227, CNTROB, TRAPPC1, VAMP2, ENSG00000263620, TMEM107, ENSG00000266824, MIR4521, ENSG00000271002, AURKB, PFAS, SLC25A35, RNF222, PIK3R5, PIK3R5-DT, AC002091.1, CFAP52, STX8, USP43, AC118755.2, SCO1,
ADPRM, AC015908.2, ENSG00000289964, DNAH9, MAP2K4, RPL21P122, MIR744, MYOCD, ELAC2, AC005303.1, MIR548H3, COX10, COX10-DT, HS3ST3B1, AC013248.1, LOC124903931, ENSG00000279660, ENSG00000251537, AC005324.5, ZNF286A, ENSG00000255104, ENSG00000179277, ADORA2B, NCOR1, UBB,
ENSG00000239203, SNHG29, ENSG00000277108, SNORD49A, ZNF287, AC022596.2, NT5M, MED9, RASD1, PEMT, AC020558.1, RAI1, ALKBH5, MIEF2, SMCR8, TOP3A, TRIM16L, PRPSAP2, SACK1G, ENSG00000262074, ENSG00000263934, EPN2, ENSG00000227078, ALDH3A2, ALDH3A1,
AC015726.2, AKAP10, DHRS7B, TMEM11, TMEM11-DT, NATD1, ENSG00000289453, MAP2K3, AC068418.1, LINC02002, LOC105371597, ENSG00000264970, LOC124903956, WSB1, MIR4522, LINC03146, KSR1, LGALS9, PYY2, AC061975.1, ENSG00000264029, TNFAIP1, IFT20, AC002094.4, ENSG00000279532,
SLC46A1, AC015917.2, UNC119, PIGS, ALDOC, SPAG5, ENSG00000227543, BLTP2, SUPT6H, SDF2, RAB34, TLCD1, NEK8, FAM222B, ERAL1, FLOT2, AC024267.6, DHRS13, SEZ6, MYO18A, NUFIP2, TAOK1, AC068025.1, MIR4523, ABHD15,
TP53I13, ENSG00000290082, GIT1, AC104564.4, ANKRD13B, SNORD63, TMIGD1, AC011840.3, ENSG00000279431, AC005562.1, ENSG00000248121, ENSG00000290395, ENSG00000290928, TEFM, RNF135, AC138207.4, RAB11FIP4, COPRS, UTP6, SUZ12, LRRC37B, ENSG00000264300, C17orf75, ZNF207, MIR632,
CDK5R1, ENSG00000280245, AC079336.1, AC079336.4, ENSG00000279781, MYO1D, MYO1D-DT, CCL1, CCT6B, ZNF830, LIG3, RFFL, AC004223.2, RAD51D, NLE1, SLFN5, AC022916.1, ENSG00000289211, ENSG00000267321, TAF15, AC015849.2, RDM1, PIGW, MYO19, DHRS11,
MRM1, ENSG00000275613, AATF, TADA2A, ACACA, DUSP14, ENSG00000289110, MRPL45, SOCS7, MIR4734, AC006449.6, CISD3, PSMB3, PIP4K2B, RPL23, SNORA21, LASP1, LRRC37A11P, ENSG00000266013, RDM1P5, PLXDC1, MED1, CDK12, STARD3, ERBB2,
PGAP3, MIEN1, LRRC3C, AC090844.2, PSMD3, ENSG00000265799, MIR6884, NR1D1, ENSG00000279199, CASC3, RAPGEFL1, CDC6, TOP2A, IGFBP4, LOC105371773, CCR7, SMARCE1, AC073508.3, KRT23, KRTAP3-1, KRTAP1-5, KRTAP1-4, KRTAP2-4, KRTAP29-1, KRT15,
KRT19, KRT16, EIF1, JUP, P3H4, NT5C3B, KLHL11, ODAD4, NKIRAS2, DNAJC7, C17orf113, STAT5B, HSD17B1P1, PSMC3IP, AC067852.5, TUBG1, RETREG3, TUBG2, CNTD1, COA3, BECN1, PSME3, MIR6781, AOC2, AARSD1,
PTGES3L-AARSD1, RUNDC1, PTGES3L, RPL27, IFI35, VAT1, RND2, BRCA1, NBR2, NBR1, ENSG00000267002, TMEM106A, LOC124904137, LOC124904138, ENSG00000279602, LINC00910, RNU2-4P, ENSG00000288909, ARL4D, SOST, DUSP3, MPP3, MPP2, ENSG00000261514, TMEM101,
G6PC3, TMUB2, ASB16-AS1, ATXN7L3, RUNDC3A, SLC25A39, LOC124904009, FZD2, MEIOC, CCDC43, ENSG00000279879, EFTUD2, DNAAF19, KIF18B, ENSG00000267334, C1QL1, AC015936.2, NMT1, MIR6784, PLCD3, ACBD4, HEXIM1, AC142472.1, FMNL1, ENSG00000267121,
ENSG00000233483, ENSG00000267278, ENSG00000267446, ARHGAP27, PLEKHM1, ENSG00000291175, CRHR1, MAPT, KANSL1, KANSL1-AS1, ENSG00000261575, ENSG00000291018, WNT9B, GOSR2, ENSG00000261886, ENSG00000262633, AC040934.1, NPEPPS, TBKBP1, LRRC46, MRPL10, SP6, SP2, ENSG00000264920, PRR15L,
COPZ2, MIR152, AC004477.3, CBX1, SNX11, HOXB-AS1, PRAC2, MIR3185, ENSG00000277542, TTLL6, CALCOCO2, ATP5MC1, SNF8, ENSG00000289021, ENSG00000251461, ENSG00000251550, RNU6-826P, PHOSPHO1, FLJ40194, ZNF652, ZNF652-AS1, PHB1, NGFR, SLC35B1, AC015795.1,
FAM117A, AC027801.3, DLX4, DLX3, AC009720.1, PDK2, H1-9P, LRRC59, SPATA20, CACNA1G, ANKRD40, LUC7L3, NME1-NME2, NME1, NME2, MBTD1, UTP18, COX11, STXBP4, MMD, PCTP, DGKE, C17orf67, TRIM25, AC015912.3,
COIL, AKAP1-DT, AC007114.2, MSI2, ENSG00000286732, ENSG00000264914, VEZF1, ENSG00000280233, ENSG00000279069, DYNLL2, DYNLL2-DT, MKS1, LOC105371841, ENSG00000286788, LOC124904154, RNU1-52P, GDPD1, ENSG00000278863, VMP1, PTRH2, RNFT1, RNFT1-DT, TBC1D3P1-DHX40P1, LOC105371848, ENSG00000274378,
WFDC21P, USP32, BCAS3, INTS2, MED13, ENSG00000289293, METTL2A, TLK2, MARCHF10-AS1, MARCHF10, MARCHF10-DT, ACE, DCAF7, ENSG00000288894, STRADA, CCDC47, DDX42, TCAM1P, PRR29, ERN1, ENSG00000289957, SNORD104, SNHG25, SNORA50C, ENSG00000281311,
POLG2, ENSG00000265982, ENSG00000291117, LRRC37A3, AMZ2P1, PRKCA, AC005544.1, HELZ, ENSG00000266473, PSMD12, BPTF, C17orf58, ENSG00000237854, LOC124904048, ENSG00000291214, ENSG00000267472, AC005332.4, ENSG00000290793, AC005332.1, AC007780.1, MIR635, WIPI1, PRKAR1A, LINC01482, AC011990.1,
SOX9, SOX9-AS1, COG1, CPSF4L, LINC00469, RPL38, TTYH2, MGC16275, GPRC5C, LOC107985074, CD300C, CD300H, RAB37, FDXR, HID1, CDR2L, MRPL58, SLC16A5, ARMC7, NT5C, ENSG00000279035, SUMO2, NUP85, MRPS7, GGA3,
MIF4GD, MIF4GD-DT, SLC25A19, TSEN54, LLGL2, SMIM5, RECQL5, SAP30BP, SAP30BP-AS1, ITGB4, UNC13D, TRIM47, TRIM65, AC087289.2, MRPL38, FBF1, ACOX1, TEN1, TEN1-CDK3, CDK3, EVPL, SRP68, FOXJ1, RNF157-AS1, RNF157,
JMJD6, METTL23, MGAT5B, SEPTIN9-DT, LOC112268198, AC021683.5, TMC6, ENSG00000267676, SOCS3, SOCS3-DT, USP36, CEP295NL, AC100788.1, C1QTNF1-AS1, AC021534.1, AC100791.3, LOC124904072, CCDC40, ENSG00000289689, EIF4A3, ENSG00000279259, CARD14, ENSG00000280248, ENDOV, RNF213-AS1,
AC120024.1, ENSG00000290024, NPTX1, RPTOR, ENSG00000289764, LOC124904076, CHMP6, AC127496.5, BAIAP2-DT, LMTK1, PVALEF, TEPSIN, SLC38A10, RENO1, AC110285.5, ENSG00000279692, ACTG1, AC139149.1, NPLOC4, MCRIP1, P4HB, ANAPC11, MAFG, MILIP, PYCR1,
NOTUM, RAC3, ENSG00000279372, DCXR-DT, GPS1, RFNG, FASN, AC129510.1, SLC16A3, CSNK1D, ENSG00000287737, HEXD, OGFOD3, ENSG00000279066, AC132938.6, WDR45B, ENSG00000279613, RAB40B, ENSG00000289945, FN3KRP, ENSG00000263063, FN3K, ZNF750, METRNL, MIR8078,
ROCK1P1, TYMS, ENSG00000176912, AP001178.1, ENOSF1, AP001020.1, YES1, AP000894.4, NDC80, METTL4, LPIN2, MYL12B, MYL12-AS1, TGIF1, ENSG00000262001, DLGAP1-AS3, LINC00667, ENSG00000264575, AP001496.2, ZBTB14, L3MBTL4, LOC124904242, RN7SL50P, RAB12, MTCL1,
ANKRD12, NDUFV2-AS1, PPP4R1, ENSG00000263627, RAB31, ENSG00000266891, VAPA, AP005271.1, APCDD1, AP005137.1, MPPE1, LOC101927511, ENSG00000266955, AP005264.1, TUBB6, AFG3L2, PRELID3A, SPIRE1, CEP76, PSMG2, SEH1L, AP002439.1, AP005131.2, MIR4526, MC5R,
ANKRD20A5P, CYP4F35P, LONRF2P1, LINC01444, AP005901.2, AP005901.6, ROCK1, ENSG00000263748, LOC124900410, GREB1L-AS1, SNRPD1, ABHD3, MIB1, RPL34P32, GATA6, GATA6-AS1, AC027449.1, RBBP8, AC090912.1, MIR4741, RIOK3, RMC1, NPC1, LAMA3, LINC02958,
TTC39C, TTC39C-AS1, CABYR, OSBPL1A, IMPACT, TAF4B, KCTD1, AC090206.1, AQP4-AS1, DSC2, ENSG00000265888, DSG2, AC021549.1, B4GALT6, AC017100.1, TRAPPC8, AC009831.1, GAREM1, LOC112268208, WBP11P1, DTNA, MAPRE2, ZSCAN30, ZNF271P, AC011815.1,
ZNF24, ZNF396, GALNT1, RMP24, ENSG00000278986, ELP2, SLC39A6, ENSG00000288917, FHOD3, AC068688.1, SETBP1, SETBP1-DT, EPG5, PSTPIP2, ATP5F1A, HAUS1, ARK2C, LOC124904294, PIAS2, KATNAL2, HDHD2, SMAD2, ENSG00000286583, CTIF, ENSG00000279629,
ENSG00000279250, SMAD7, AC100778.1, AC100778.4, DYM, C18orf32, AC100778.3, MIR1539, ACAA2, SCARNA17, ENSG00000252139, ENSG00000267322, MYO5B, CFAP53, MBD1, CXXC1, SKA1, MAPK4, ME2, ELAC1, ENSG00000267699, SMAD4, ENSG00000289868, MBD2, POLI,
ENSG00000277324, CCDC68, LINC01929, WDR7, TXNL1, BOD1L2, AC100775.1, NARS1, ATP8B1-AS1, ATP8B1, MALT1, MALT1-AS1, SEC11C, LMAN1, AC105094.1, RELCH, AC100843.1, AC064801.1, PHLPP1, BCL2, KDSR, KDSR-DT, VPS4B, DSEL, DSEL-AS1,
TMX3, CCDC102B, RTTN, LOC105372180, SOCS6, LINC01910, TIMM21, FBXO15, CYB5A, CNDP2, CNDP1, ZNF407, ZNF407-AS1, PTGR3, ENSG00000287295, ENSG00000266256, ZNF236, ZNF236-DT, ATP9B, CTDP1, CTDP1-DT, AC068473.5, AC021594.2, SLC66A2, AC114341.2,
HSBP1L1, ADNP2, ENSG00000282508, PLPP2, MIER2, SPMAP2, AC010641.2, C2CD4C, CIMAP1D, MADCAM1, BSG, ENSG00000267751, POLRMT, FGF22, PTBP1, ELANE, ARID3A, AC005391.1, GRIN3B, TMEM259, RNU6-2, CNN2, ARHGAP45, POLR2E, STK11,
FAM174C, RPS15, C19orf25, REEP6, PCSK4, PLK5, AC027307.1, ADAMTSL5, MBD3, UQCR11, ENSG00000267059, ATP8B3, KLF16, AC012615.1, ABHD17A, BTBD2, DOT1L, PLEKHJ1, SF3A2, MIR6789, OAZ1, ENSG00000273734, PEAK3, SPPL2B, LSM7,
TMPRSS9, LMNB2, LINC01775, GADD45B, RNU6-993P, AC092068.2, AC092068.1, MIR7850, SGTA, THOP1, ZNF554, ZNF77, ENSG00000288906, TLE6, TLE2, TLE5, CELF5, NFIC, TEKTIP1, MFSD12, AC005786.2, HMG20B, TBXA2R, CACTIN-AS1, CACTIN,
PIP5K1C, MATK, DAPK3, ZBTB7A, MAP2K2, CREB3L3, SIRT6, ANKRD24, MPND, SH3GL1, UBXN6, AC011498.1, HDGFL2, AC005594.1, FEM1A, AC005523.1, TICAM1, SAFB2, SAFB, CATSPERD, LONP1, DUS3L, NRTN, FUT6, NDUFA11,
VMAC, ENSG00000267314, ENSG00000267740, ENSG00000267299, AC011471.2, MLLT1, GTF2F1, ENSG00000214347, MIR6790, CRB3, TNFSF9, C3, TRIP10, SH2D3A, ZNF557, MBD3L3, ARHGEF18, ENSG00000267852, PEX11G, PNPLA6, ENSG00000268614, EVI5L, PRR36, LRRC8E, MAP2K7,
AC010336.1, SNAPC2, TIMM44, AC010336.8, CERS4, AC022146.2, CD320, ENSG00000167774, RPS28, NDUFA7, ANGPTL4, RAB11B, MIR4999, RAB11B-AS1, MARCHF2, ZNF558, MBD3L1, AC008734.2, ZNF699, ZNF266, ENSG00000287275, ZNF121, AC008759.2, LOC124900430, RPL10P15,
COL5A3, C3P1, EIF3G, DNMT1, MIR4322, S1PR2, MRPL4, FDX2, RAVER1, AC114271.1, TYK2, ATG4D, KRI1, CDKN2D, SLC44A2, QTRT1, TMED1, SMARCA4, LDLR, SPC24, KANK2, SWSAP1, AC024575.1, PRKCSH, ODAD3,
ELOF1, ZNF833P, ZNF823, ZNF440, ZNF69, ZNF700, ENSG00000267179, ZNF433-AS1, ENSG00000286098, ZNF433, ZNF20, ZNF44, ZNF563, ZNF799, ZNF443, ENSG00000268870, ZNF709, ENSG00000269755, MAN2B1, WDR83, DHPS, ENSG00000285589, HOOK2, AC018761.3, MIR5684,
PRDX2, THSD8, RTBDN-AS1, RTBDN, MAST1, DNASE2, AC020934.2, GCDH, SYCE2, MIR5695, FARSA, NFIX, TRMT1, NACC1, MRI1, C19orf53, AC008686.1, BRME1, CC2D1A, DCAF15, PALM3, MISP3, MIR1199, ENSG00000141858, PRKACA,
ASF1B, ADGRL1-AS1, AC011509.3, PKN1, GIPC1, MIR639, NDUFB7, ADGRE3, ZNF333, CASP14, BRD4, LOC124904643, AKAP8, AC005785.1, WIZ, MIR1470, CYP4F3, OR10H5, CLEC4OP, ENSG00000288618, CYP4F11, TPM4, RAB8A, HSH2D, CIB3,
KLF2-DT, KLF2, C19orf44, CALR3, CHERP, AC008764.6, SMIM7, ENSG00000268790, SIN3B, F2RL3, MYO9B, HAUS8, USE1, OCEL1, NR2F6, ENSG00000269095, ANKLE1, MRPL34, DDA1, CCDC194, PGLS, PGLS-DT, UNC13A, MAP1S, FCHO1,
CCDC124, ARRDC2, MAST3, PIK3R2, ENSG00000268173, IFI30, RAB3A, AC005759.1, PDE4C, JUND, MIR3188, LSM4, ISYNA1, AC010335.1, FKBP8, KXD1, UBA52, REX1BD, KLHL26, UPF1, GDF1, CERS1, COPE, DDX49, HOMER3,
ENSG00000269019, SUGP2, ARMC6, SLC25A42, TMEM161A, ENSG00000064489, RFXANK, ENSG00000213999, BORCS8, NR2C2AP, SUGP1, MAU2, PBX4, LPAR2, GMIP, ATP13A1, ZNF101, ZNF14, ENSG00000266904, ZNF56P, ZNF253, ZNF737, ZNF85, ZNF431, ZNF738,
ZNF493, ZNF429, ZNF43, LINC01785, ZNF730, AC074135.1, ZNF91, ZNF675, ZNF726, ZNF254, AC092279.1, LINC00662, LINC02987, AC005580.1, UQCRFS1, UQCRFS1-DT, PLEKHF1, C19orf12, ENSG00000289030, CCNE1, URI1, ENSG00000267599, AC011518.1, ZNF507, CEP89,
FAAP24, AC008738.1, ENSG00000289378, LRP3, ENSG00000267714, CEBPA, CEBPA-DT, AC008738.2, PEPD, ENSG00000277013, ENSG00000289539, GARRE1, AC010504.1, GPI, PDCD2L, WTIP, ENSG00000269811, ENSG00000279971, ENSG00000269303, SCN1B, HPN-AS1, ENSG00000285526, ENSG00000221857, FXYD1, ENSG00000279619,
LSR, AC002128.1, USF2, ENSG00000288731, ENSG00000289246, DMKN, GAPDHS, TMEM147, TMEM147-AS1, HAUS5, HAUS5-DT, RBM42, ENSG00000226510, IGFLR1, LIN37, ARHGAP33, ENSG00000280194, SDHAF1, ALKBH6, ENSG00000248101, LOC101927572, WDR62, THAP8, ENSG00000280023, ZFP14,
ZNF566, ZNF566-AS1, ZNF529, ZNF529-AS1, ZNF567, ENSG00000225975, ZNF850, ZNF850-DT, ZNF345, ENSG00000291239, ZNF829, ZNF568, ZNF420, AC010632.1, ZNF585A, ZNF383, ZNF875, ZNF527, ZNF570, ZNF569, ZNF540, ZNF571, ZFP30, ZNF607, ENSG00000267552,
ZNF573, ENSG00000267422, SIPA1L3, WDR87, DPF1, SPINT2, C19orf33, YIF1B, KCNK6, CATSPERG, GGN, SPRED3, TSLIG3C, ECH1, HNRNPL, AC011455.1, SIRT2, NFKBIB, SARS2, MRPS12, FBXO17, FBXO27, ACP7, ENSG00000268510, LRFN1,
GMFG, SAMD4B, AC011445.2, PAF1, MED29, ZFP36, MIR4530, TIMM50, EID2, LEUTX, ENSG00000275395, ZNF780A, AC005614.1, ENSG00000269749, MAP3K10, MIR641, AKT2, PLD3, C19orf47, SHKBP1, COQ8B, SNRPA, ACTMAP, RAB4B, ENSG00000171570,
EGLN2, CYP2T1P, CYP2B6, EXOSC5, BCKDHA, DMAC2, AC243960.3, ENSG00000289298, ATP1A3, ENSG00000285505, GRIK5, ZNF574, ENSG00000289115, DEDD2, ERF, CIC, PAFAH1B3, PRR19, TMEM145, PSG8-AS1, PHLDB3, ETHE1, ZNF575, ZNF576, IRGQ,
SRRM5, PLAUR, KCNN4, ZNF45, ZNF222, ENSG00000267022, ENSG00000267144, ZNF225-AS1, ZNF225, ZNF234, ENSG00000289428, ZNF227, ZNF112, ZNF180, PVR, CEACAM16-AS1, AC092306.1, BCAM, CLASRP, ZNF296, ENSG00000267348, AC005757.1, BLOC1S3, PPP1R13L, POLR1G,
ERCC1, FOSB, VASP, OPA3, ENSG00000279407, FBXO46, FOXA3, IRF2BP1, MYPOP, NOVA2, IGFL4, LOC105372424, LOC93429, ENSG00000269637, PPP5C, ENSG00000279161, DACT3, DACT3-AS1, STRN4, FKRP, SLC1A5, ENSG00000269014, ZC3H4, LOC124904731, INAFM1,
MEIS3, ZNF541, RN7SL322P, EHD2, SELENOW, PLA2G4C, LIG1, ZSWIM9, CARD8, CARD8-AS1, ZNF114, ENSG00000268186, SYNGR4, TMEM143, KDELR1, GRWD1, SULT2B1, DBP, SEC1P, CA11, FUT1, BCAT2, HSD17B14, NUCB1, ENSG00000267685,
ENSG00000268669, SNRNP70, PPFIA3, C19orf73, AC011450.1, DKKL1, FLT3LG, ENSG00000273189, RCN3, PRMT1, MIR5088, ADM5, AC011495.3, AP2A1, LOC105372435, MED25, PTOV1, PTOV1-AS1, PNKP, IL4I1, ATF5, NUP62, LOC124904802, VRK3, ZNF473,
ZNF473CR, ZNF473-AS1, ENSG00000287001, MYH14, KCNC3, NR1H2, ACP4, TMEM277P, KLKP1, KLK6, CTU1, SIGLEC17P, LOC100133225, MIR8074, ENSG00000269021, ENSG00000267905, CLDND2, ENSG00000268889, ZNF175, ENSG00000289967, ENSG00000269388, LINC01530, ZNF432, AC011468.5, PPP2R1A,
ZNF610, ZNF28, ZNF468, ZNF160, ZNF845, ZNF761, TPM3P9, ZNF331, MYADM, NDUFA3, OSCAR, PRPF31, TFPT, LENG1, TMC4, MBOAT7, TSEN34, ENSG00000224579, RDH13, EPS8L1, AC010327.8, DNAAF3, LOC124904795, SYT5, PPP6R1,
HSPBP1, TMEM238, UBE2S, ISOC2, ENSG00000279063, ZNF628, ENSG00000269859, NAT14, SBK2, ZNF524, FIZ1, ZNF784, LINC01864, ZNF787, ZSCAN5A, ZSCAN5A-AS1, AURKC, ZNF805, ZNF460, ZNF460-AS1, ZNF547, TRAPPC2B, ENSG00000268133, ZNF749, ZNF773,
ZIK1, ZNF530, ZNF134, ZNF551, ENSG00000269026, ENSG00000268750, ZNF587B, ZNF606, ZNF606-AS1, ZNF544, ENSG00000283515, ZSCAN22, LOC105372480, A1BG-AS1, ZNF497, ENSG00000252211, ENSG00000268230, ENSG00000269054, RPS5, MIR4754, RNF225, ZNF324B, ZNF324, ZNF446, SLC27A5,
AC012313.9, UBE2M, ENSG00000267858, ENSG00000269032, SH3YL1, AC105393.1, SNTG2, SNTG2-AS1, AC105450.1, ENSG00000228613, ENSG00000288786, EIPR1, TRAPPC12, RNASEH1, RNASEH1-DT, ENSG00000286905, RPS7, LOC124907726, RNF144A, LINC01871, KIDINS220, MBOAT2, ENSG00000290023, ENSG00000242136, ASAP2,
ITGB1BP1, CPSF3, IAH1, ADAM17, ENSG00000271855, YWHAQ, ENSG00000243491, GRHL1, LOC105373422, KLF11, RRM2, HPCAL1, LOC101929691, ODC1, ENSG00000257135, AC092687.2, E2F6, MIR4429, MIR3681HG, TRIB2, ENSG00000231031, MYCNUT, CYRIA, VSNL1, GEN1,
RDH14, TTC32, ENSG00000271991, WDR35, WDR35-DT, MATN3, LAPTM4A, ENSG00000223734, AC098828.2, RPS16P2, SDC1, PUM2, RHOB, ENSG00000290108, HS1BP3, GDF7, KLHL29, ENSG00000224361, TP53I3, ENSG00000233747, ITSN2, EFR3B, DNMT3A, ASXL2, SELENOI,
ADGRF3, DRC1, CIMIP2C, KCNK3, MAPRE3, TMEM214, AGBL5, OST4, KHK, ABHD1, CAD, GTF3C2, GTF3C2-AS2, PPM1G, NRBP1, KRTCAP3, FNDC4, ZNF512, ENSG00000259080, SUPT7L, SLC4A1AP, MRPL33, BABAM2, RBKS, FOSL2,
AC104695.4, RNA5SP89, PPP1CB, LOC100505774, TRMT61B, ALK, YPEL5, ENSG00000278908, CAPN13, XDH, DPY30, ENSG00000288937, YIPF4, BIRC6, TTC27, ENSG00000119812, ENSG00000187999, FEZ2, SULT6B1, CEBPZOS, NDUFAF7, CEBPZ, PRKD3, PRKD3-DT, CDC42EP3,
CYP1B1, ATL2, ENSG00000271443, HNRNPLL, GEMIN6, DHX57, MORN2, MAP4K3, MAP4K3-DT, LINC01914, PKDCC, EML4, EML4-AS1, LINC01819, AC010883.3, PLEKHH2, C1GALT1C1L, PPM1B, ENSG00000273106, ENSG00000285542, PREPL, CAMKMT, LINC01833, ENSG00000274547, AC009236.2,
SRBD1, ENSG00000228481, EPAS1, RHOQ, ATP6V1E2, CRIPT, PIGF, TTC7A, CALM2, EPCAM, MSH2, KCNK12, STON1-GTF2A1L, CHAC2, ERLEC1, ENSG00000115239, ACYP2, ENSG00000289065, SPTBN1, EML6, ENSG00000227799, RPS27A, CLHC1, PRORSD1P, CFAP36,
PNPT1, CCDC85A, LOC100129434, VRK2, AC068193.1, PAPOLG, REL, REL-DT, SANBR, USP34, USP34-DT, FAM161A, ENSG00000289247, CCT4, TMEM17, OTX1, MDH1, WDPCP, VPS54, PELI1, AC012368.1, ENSG00000288932, LGALSL, ENSG00000223935, AFTPH,
ENSG00000260101, LINC02579, ENSG00000288986, LINC01800, ACTR2, ENSG00000273763, SPRED2, ENSG00000237979, LINC03050, ENSG00000226819, MEIS1, ETAA1, LINC01829, PNO1, DNAAF10, PPP3R1, AC017083.1, CNRIP1, FBXO48, LINC01890, ENSG00000283586, GFPT1, ENSG00000232228, ANXA4, GMCL1,
MXD1, PCBP1, PCBP1-AS1, TIA1, PCYOX1, SNRPG, LINC01143, VAX2, ENSG00000277764, ATP6V1B1-AS1, TEX261, LOC105374796, ENSG00000258881, OR7E91P, NAGK, AC007881.3, ZNF638, ENSG00000289615, EMX1, AC012366.1, RAB11FIP5, AC010913.1, NOTO, SMYD5, FBXO41,
EGR4, ALMS1, ENSG00000285068, ALMS1P1, DGUOK, SLC4A5, DCTN1, WDR54, ENSG00000159239, C2orf81, RTKN, WBP1, TTC31, CCDC142, AUP1, HTRA2, SEMA4F, LOC102724497, HK2, HK2-DT, LINC01291, EVA1A-AS, MRPL19, REG1B, ST6GALNAC2P1,
ENSG00000186854, KCMF1, TCF7L1, TCF7L1-IT1, RETSAT, ELMOD3, SH2D6, AC062037.3, GGCX, VAMP8, USP39, C2orf68, ST3GAL5, ENSG00000232504, POLR1A, PTCD3, IMMT, AC009309.1, REEP1, LOC124900517, CHMP3-AS1, RNF103, CD8A, RNU2-63P, LOC105374852,
KRCC1, FOXI3, RPIA, EIF2AK3, ANKRD36BP2, ENSG00000214330, CYP4F32P, ENSG00000232502, RPS24P6, MRPS5, ZNF892, ENSG00000289370, KCNIP3, ENSG00000233275, ASTL, STARD7, ENSG00000204685, TMEM127, CIAO1, NCAPH, NEURL3, CNNM4, SEMA4C, FAM178B, ANKRD36,
ANKRD36B, VWA3B, INPP4A, UNC50, COA5, MGAT4A, LINC02611, CRACDL, TSGA10, LIPT1, ENSG00000273155, TXNDC9, EIF5B, AC018690.1, REV1, ENSG00000270699, CHST10, NMS, PDCL3, NPAS2, RPL31, AC016738.1, CNOT11, MAP4K4, IL1R1,
IL18R1, IL18RAP, AC007278.1, SLC67A2, TMEM182, LINC01102, LINC01159, MRPS9, MRPS9-AS2, ROSSALIND, ENSG00000235319, TGFBRAP1, TSLIG2, ENSG00000272994, FHL2, NCK2, UXS1, RPL27AP4, ST6GAL2, GCC2, LIMS1, GCC2-AS1, RANBP2, CCDC138, SH3RF3,
ENSG00000259863, SEPTIN10, SOWAHC, NPHP1, MTLN, RGPD6, ENSG00000231536, AC108463.2, ENSG00000227992, MIR4435-2, ANAPC1, ZC3H6, ENSG00000236555, TTL, ENSG00000231747, SLC20A1, ENSG00000237753, IL38, PAX8, ZNG1B, ENSG00000225398, RABL2A, RPL23AP7, ACTR3, AC110769.2,
ENSG00000279957, RPSAP23, CCDC93, ENSG00000279227, INSIG2, CFAP221, TMEM177, EPB41L5, TMEM185B, INHBB, LINC01101, CLASP1, NIFK-AS1, ENSG00000279721, TSN, AC012508.1, AC012508.2, LOC105373604, BIN1, ERCC3, AC068282.1, MAP3K2, MAP3K2-DT, PROC, AC010976.1,
IWS1, LIMS2, GPR17, WDR33, POLR2D, AMMECR1L, AC012306.2, SAP130, ENSG00000229758, HS6ST1, POTEF, MED15P9, NOC2LP1, RPL19P4, VMA22, IMP4, PTPN18, ENSG00000223349, ENSG00000290700, GPR148, AMER3, LOC124907890, ARHGEF4, ARHGEF4-AS1, LINC03124,
CDRT15P3, AC097532.2, AC097532.3, ENSG00000230992, GPR39, RN7SKP103, LYPD1, NCKAP5-AS2, MGAT5, ENSG00000228098, R3HDM1, ZRANB3, UBXN4, MCM6, DARS1, HNMT, LRP1B, RRN3P4, ENSG00000231758, TEX41, EPC2, ENSG00000228848, ENSG00000289474, LYPD6, NMI,
ARL5A, STAM2, AC079790.2, AC012501.2, KCNJ3, AC061961.1, LINC01876, NR4A2, ENSG00000283436, AC096589.1, ACVR1C, ACVR1, UPP2, PKP4-AS1, DAPL1, TANC1, WDSUB1, BAZ2B, BAZ2B-AS1, MARCHF7, AC009961.1, PLA2R1, RBMS1, ENSG00000225813, PSMD14,
PSMD14-DT, SLC4A10, DPP4, ENSG00000230918, IFIH1, COBLL1, RNA5SP110, SLC38A11, AC019197.1, AC011303.1, AC009495.3, B3GALT1, AC073050.1, CTAGE14P, BBS5, ENSG00000251569, PPIG, PHOSPHO2, CFAP210, ENSG00000213160, SSB, METTL5, UBR3, LINC01124, ERICH2,
ENSG00000234350, GAD1, AC007405.2, GORASP2, DYNC1I2, SLC25A12, METAP1D, ENSG00000288958, ENSG00000232788, PDK1, ENSG00000225205, RAPGEF4, RAPGEF4-AS1, MAP3K20, RPS2P18, RPL5P7, SP3, ENSG00000289296, ENSG00000237804, ENSG00000280414, CIRSR, SCRN3, GPR155, ENSG00000226853, WIPF1

Transcription factor: RUNX2 (RUNX family transcription factor 2)
